Organism: Homo sapiens
Source: miEAA, miRTarBase mature

microRNAs (2):
- hsa-miR-7-5p
- hsa-miR-18a-5p

microRNA set: TMUB2
